Phenotype: normal growth on vanoxerine
Species: Schizosaccharomyces pombe
Database: PomBase single-locus phenotype annotations
Description: A phenotype in which vegetative cell population growth is normal (i.e. indistinguishable from wild type) in a medium containing vanoxerine.
Identifier: FYPO:0006910
Synonyms: normal cell population growth in presence of vanoxerine; normal cell population growth on vanoxerine; normal vegetative cell population growth on vanoxerine
Parent terms: is a normal vegetative cell population growth

Genes whose perturbation gives this phenotype (1):
- msp1 (dynamin family GTPase Msp1): msp1-P300S (amino_acid_mutation, Not assayed or wild type, cell growth assay) PMID:30658998
